# Fgl2

Organism: Mus musculus
Source: miEAA, miRTarBase mature

microRNAs (8):
- mmu-miR-684
- mmu-miR-532-5p
- mmu-miR-199a-5p
- mmu-miR-222-3p
- mmu-miR-204-5p
- mmu-miR-221-3p
- mmu-miR-211-5p
- mmu-miR-1928
